phospholipase D activator activity
Canis lupus familiaris, Gene Ontology annotations

Binds to and increases the activity of the enzyme phospholipase D.

Identifier: GO:1990583
Parent terms: is a phospholipase activator activity
Aspect: molecular function
Evidence codes: IEA electronic annotation

Genes annotated directly (1):
- ARL1 (ADP ribosylation factor like GTPase 1): enables, IEA
